Organism: Danio rerio
Source: TFLink, small- and large-scale evidence

Targets (299):
grhl3, skila, slc11a2, cbx6b, snw1, rapgef2b, snrpb2, gga3a, si:dkey-61l1.4, kcnf1b, tlcd5a, sowahcb, cfap58, sox11a, tiam1b, smad7, a2m2f, zdhhc5a, dennd3a, paplna, xab2, neo1a, gja1b, pitx1, rasal2,
si:dkey-237j11.3, si:ch211-286b5.2, smyd1b, noto, tsc1a, si:dkey-286j15.1, trim35-7, thbs4b, otx5, meox2b, cog7, akt1s1, mixl1, cct2, arhgap12b, las1l, nnt2, bcap29, fam20ca, psmd3, chd4b, slit1b, lin28ab, nckap5l, il10rb,
dixdc1a, tbx1, phactr1, nfatc2a, tbata, taar20c1, eml3, nudt4a, rab34b, pitpnm3, c7a, itsn1, or62a3, ubr5, bif1.1, muc5.3, slc35a1, kazald2, kat6b, tp53bp1, rap2aa, vash1, tmem8b, nbeal1, slc12a6,
glg1a, si:ch211-159i8.4, apbb2b, si:ch211-51a6.2, btbd2a, camk1gb, nanos2, cacng2a, krt8, gpr180, tjp2a, mcamb, ednraa, rnf13, clca1, ccnd2a, cyp1b1, acvr2aa, rars2, hspb3, znf994, si:dkey-285e18.2, nme2b.1, si:ch211-149k23.9, foxd3,
bmp7a, polk, rdh10a, adnpb, znf143b, osbpl6, greb1l, si:ch211-196h16.12, pex5, her5, ccl19a.2, bach2a, bmper, dntt, pax4, ctnna1, trmt1l, LOC554876, smim8, lrp13b, slc12a2, maea, si:dkey-162b23.4, vps39, fbxo25,
rmc1, vsig10, macf1a, -, man1b1b, apooa, foxd5, st8sia6, ifngr2, ecsit, sdr16c5b, ttll6, mims1b, nkain4, si:dkey-16p21.8, ms4a17a.5, si:ch73-173p19.2, pard3ab, abca1b, lrrc3b, rasd4, cavin2a, cc2d1a, rbm24a, klf2a,
tenm4, cdk2ap1, loxl3a, cdc42bpaa, kdm4c, efna5b, pvalb4, irx3a, igsf9b, cant1b, si:dkey-72l17.5, slc18a3b, tp53inp2a, abcc2, hsd3b1, tomt, rcor2, tbxta, tncb, cfi, lrrc4bb, sorcs3a, grip1, si:ch211-215j19.12, gpr22a,
abi1b, armc8, rpl31, foxo1b, nid1b, bmp16, icam3, grap2b, atp9a, cxcr4a, tert, taok3b, sytl5, keap1a, mdh1aa, LOC147831393, LOC101884131, sult2st1, lyset, mef2cb, slc7a9, rp9, si:ch73-335m24.2, mllt10, sp6,
ube2ib, snai1a, si:ch211-170d8.2, atosb, dync1h1, si:ch1073-111c8.3, ndufb9, fgfr2, ptbp2b, abl2, plcd1a, eif3d, cacna1eb, cngb3.1, ttn.1, adcy5, si:ch73-359m17.11, ganabb, tiam2a, tsen15, hspa12a.1, gjb7, tafa5a, arvcfa, urm1,
gpr185b, saxo6, arhgap35b, fkbp15a, gtf2h5, kcnj12a, kif28, auts2b, si:ch211-129c21.1, bicral, mau2, si:dkey-58f10.13, crhr1, cryzl1, sorcs2, ctnnb1, mib2, synpo, krt5, nrxn2a, znf292b, utrn, mfsd2aa, ranbp2, sp5l,
brd4, litafd, evlb, atic, neurl4, qkia, hmcn2, tns1b, alas1, hif1ab, cntn2, runx1, ercc5, pebp4, ndrg2, tpbg1b, ctps1b, brd8b, igsf9ba, cnot11, cldna, cry5, unc93a, kcnh6a, si:dkey-61p9.7,
mgst1.1, rab38b, LOC100333939, sec24c, ctdsp1, ttn.2, rarab, lrp10, sema4aa, tmem131l, tent5d, nrip1b, znf609b, maml3, hapln2, si:ch211-212k18.5, egr4, cyp2y3, si:ch1073-416j23.1, rtel1, asph, ddx1, lmx1ba, mcph1

Transcription factor: eomesa (eomesodermin homolog a)
